infantile-onset myofibrillar myopathy 12 with cardiomyopathy
Drosophila melanogaster, Alliance of Genome Resources disease annotations

A myofibrillar myopathy that is characterized by tremor or clonus at birth, followed by onset of rapidly progressive generalized muscle weakness and dilated cardiomyopathy and cardiac failure and that has material basis in homozygous or compound heterozygous mutation in the MYL2 gene on chromosome 12q23.

Identifier: DOID:0051044
Synonyms: MFM12; Myofibrillar Myopathy 12
Parent terms: is a autosomal recessive disease; is a myofibrillar myopathy
Evidence codes: IEA electronic annotation

Associated genes (1):
- Mlc2 (Myosin light chain 2): implicated via orthology, IEA based on MYL2 (Hsa)
